mmp13
Homo sapiens, Harmonizome dataset GeneRIF Biological Term Annotations

matrix metallopeptidase 13. Proteins of the matrix metalloproteinase (MMP) family are involved in the breakdown of extracellular matrix in normal physiological processes, such as embryonic development, reproduction, and tissue remodeling, as well as in disease processes, such as arthritis and metastasis. Most MMP's are secreted as inactive proproteins which are activated when cleaved by extracellular proteinases. The protein encoded by this gene cleaves type II collagen more efficiently than types I and III. It may be involved in articular cartilage turnover and cartilage pathophysiology associated with osteoarthritis. The gene is part of a cluster of MMP genes which localize to chromosome 11q22.3. [provided by RefSeq, Jul 2008] (NCBI Entrez Gene Database, 4322)

Set type: biological term
Association: gene-biological term associations from literature-supported statements describing functions of genes
Measurement: association by literature curation

Genes (104):
- SMAD3 (SMAD family member 3)
- FGF2 (fibroblast growth factor 2)
- COL3A1 (collagen type III alpha 1 chain)
- NFKB1 (nuclear factor kappa B subunit 1)
- S100A12 (S100 calcium binding protein A12)
- FGF23 (fibroblast growth factor 23)
- CXCL12 (C-X-C motif chemokine ligand 12)
- BMP2 (bone morphogenetic protein 2)
- ING2 (inhibitor of growth family member 2)
- ERBB2 (erb-b2 receptor tyrosine kinase 2)
- PTK2 (protein tyrosine kinase 2)
- HMGB1 (high mobility group box 1)
- DDR2 (discoidin domain receptor tyrosine kinase 2)
- HDAC7 (histone deacetylase 7)
- ADIPOQ (adiponectin, C1Q and collagen domain containing)
- CCN3 (cellular communication network factor 3)
- MMP8 (matrix metallopeptidase 8)
- ITGB5 (integrin subunit beta 5)
- MAPK14 (mitogen-activated protein kinase 14)
- IGF1 (insulin like growth factor 1)
- JUN (Jun proto-oncogene, AP-1 transcription factor subunit)
- FOXO3 (forkhead box O3)
- CSK (C-terminal Src kinase)
- EDN1 (endothelin 1)
- TRAF6 (TNF receptor associated factor 6)
- MAF (MAF bZIP transcription factor)
- CCN2 (cellular communication network factor 2)
- MIR27B (microRNA 27b)
- ACVRL1 (activin A receptor like type 1)
- CXCR4 (C-X-C motif chemokine receptor 4)
- EPAS1 (endothelial PAS domain protein 1)
- IL11 (interleukin 11)
- BSG (basigin (Ok blood group))
- SP7 (Sp7 transcription factor)
- MMP13 (matrix metallopeptidase 13)
- IHH (Indian hedgehog signaling molecule)
- ELF3 (E74 like ETS transcription factor 3)
- CEBPB (CCAAT enhancer binding protein beta)
- MMP14 (matrix metallopeptidase 14)
- PLAU (plasminogen activator, urokinase)
- ELK1 (ETS transcription factor ELK1)
- MMP2 (matrix metallopeptidase 2)
- STAT3 (signal transducer and activator of transcription 3)
- TNFSF11 (TNF superfamily member 11)
- ADAM28 (ADAM metallopeptidase domain 28)
- F2RL3 (F2R like thrombin or trypsin receptor 3)
- RUNX2 (RUNX family transcription factor 2)
- TNF (tumor necrosis factor)
- ITGB3 (integrin subunit beta 3)
- CSPG4 (chondroitin sulfate proteoglycan 4)
- CITED2 (Cbp/p300 interacting transactivator with ED-rich tail 2)
- SENP2 (SUMO specific peptidase 2)
- TLR4 (toll like receptor 4)
- CXCL8 (C-X-C motif chemokine ligand 8)
- ITGAV (integrin subunit alpha V)
- SOX9 (SRY-box transcription factor 9)
- MIR126 (microRNA 126)
- JAK1 (Janus kinase 1)
- MAPK1 (mitogen-activated protein kinase 1)
- MUC1 (mucin 1, cell surface associated)
- TGFBR1 (transforming growth factor beta receptor 1)
- HRAS (HRas proto-oncogene, GTPase)
- MIR488 (microRNA 488)
- ETV4 (ETS variant transcription factor 4)
- ITGB6 (integrin subunit beta 6)
- LEP (leptin)
- GADD45B (growth arrest and DNA damage inducible beta)
- MMP1 (matrix metallopeptidase 1)
- TP53 (tumor protein p53)
- MMP3 (matrix metallopeptidase 3)
- AKT1 (AKT serine/threonine kinase 1)
- AGER (advanced glycosylation end-product specific receptor)
- VEGFA (vascular endothelial growth factor A)
- MYD88 (MYD88 innate immune signal transduction adaptor)
- NME9 (NME/NM23 family member 9)
- PIK3CA (phosphatidylinositol-4,5-bisphosphate 3-kinase catalytic subunit alpha)
- AGTR1 (angiotensin II receptor type 1)
- MMP9 (matrix metallopeptidase 9)
- BMP7 (bone morphogenetic protein 7)
- MMP12 (matrix metallopeptidase 12)
- OSM (oncostatin M)
- PROC (protein C, inactivator of coagulation factors Va and VIIIa)
- TIMP1 (TIMP metallopeptidase inhibitor 1)
- IRAK1 (interleukin 1 receptor associated kinase 1)
- ESR1 (estrogen receptor 1)
- SERPINE1 (serpin family E member 1)
- CTNNB1 (catenin beta 1)
- ALOX15 (arachidonate 15-lipoxygenase)
- MIR27A (microRNA 27a)
- MIR140 (microRNA 140)
- S100A4 (S100 calcium binding protein A4)
- F2R (coagulation factor II thrombin receptor)
- MIR127 (microRNA 127)
- ROR2 (ROR family WNT receptor 2)
- TGFB1 (transforming growth factor beta 1)
- JAK3 (Janus kinase 3)
- IL7 (interleukin 7)
- CREB1 (cAMP responsive element binding protein 1)
- IL6 (interleukin 6)
- NEDD4L (NEDD4 like E3 ubiquitin protein ligase)
- YBX1 (Y-box binding protein 1)
- WNT5A (Wnt family member 5A)
- IGFBP5 (insulin like growth factor binding protein 5)
- IL1B (interleukin 1 beta)
